Organism: Gallus gallus
Source: Gene Ontology annotations
Aspect: biological process
Evidence codes: IBA biological aspect of ancestor; IEA electronic annotation; IMP mutant phenotype; ISS sequence or structural similarity

Genes annotated directly (6):
- TBX5 (T-box 5): involved in, IEA; ISS
- FAM60A (family with sequence similarity 60 member A): involved in, IBA; IEA; ISS
- THY1 (Thy-1 cell surface antigen): involved in, ISS
- CDH2 (cadherin 2): involved in, IMP (occurs in myoblast) PMID:9548728
- STK26 (serine/threonine protein kinase 26): involved in, IBA; IEA
- STK24 (serine/threonine kinase 24): involved in, IBA; IEA

Genes annotated directly: involved in, IEA (54):
- DACH1 (dachshund family transcription factor 1)
- ITGB1BP1 (integrin subunit beta 1 binding protein 1)
- MITF (melanocyte inducing transcription factor)
- IGFBP5 (insulin like growth factor binding protein 5)
- DAG1 (dystroglycan 1)
- A0A8V0YHD2
- CDH11 (cadherin 11)
- FIGNL2 (fidgetin like 2)
- CLDN19 (claudin 19)
- SULF1 (sulfatase 1)
- PTEN (phosphatase and tensin homolog)
- SERPINB1 (serpin family B member 1)
- WDR63 (WD repeat domain 63)
- DLC1 (DLC1 Rho GTPase activating protein)
- MMRN2 (multimerin 2)
- KANK1 (KN motif and ankyrin repeat domains 1)
- ZMYND8 (zinc finger MYND-type containing 8)
- CD74 (CD74 molecule)
- NAV3 (neuron navigator 3)
- RNF20 (ring finger protein 20)
- SCAI (suppressor of cancer cell invasion)
- EMILIN2 (elastin microfibril interfacer 2)
- BMP10 (bone morphogenetic protein 10)
- LOC121109863 (microtubule-actin cross-linking factor 1-like)
- A0A8V0YNK0
- DLG5 (discs large MAGUK scaffold protein 5)
- EPHA4 (EPH receptor A4)
- PTPRT (protein tyrosine phosphatase, receptor type T)
- MAPK15 (mitogen-activated protein kinase 15)
- RECK (reversion inducing cysteine rich protein with kazal motifs)
- NOG (noggin)
- PODN (podocan)
- PTPRU (protein tyrosine phosphatase, receptor type U)
- SFRP2 (secreted frizzled related protein 2)
- ROBO1 (roundabout guidance receptor 1)
- ADORA3 (adenosine A3 receptor)
- SFRP1 (secreted frizzled related protein 1)
- NGFR (nerve growth factor receptor)
- MIIP (migration and invasion inhibitory protein)
- ADARB1 (adenosine deaminase, RNA specific B1)
- CHRD (chordin)
- EPHA1 (EPH receptor A1)
- LIMA1 (LIM domain and actin binding 1)
- LDLRAD4 (low density lipoprotein receptor class A domain containing 4)
- CLDN5 (claudin 5)
- CDH1 (cadherin 1)
- DPEP1 (dipeptidase 1)
- JAG1 (jagged canonical Notch ligand 1)
- TP53INP1 (tumor protein p53 inducible nuclear protein 1)
- PTPRK (protein tyrosine phosphatase, receptor type K)
- MIF (macrophage migration inhibitory factor)
- DUSP22 (dual specificity phosphatase 22)
- SLIT2 (slit guidance ligand 2)
- CYP1B1 (cytochrome P450 family 1 subfamily B member 1)

Genes annotated directly: involved in, IBA (6):
- A0A8V0Z084
- RAP2B (RAP2B, member of RAS oncogene family)
- RAP2A (RAP2A, member of RAS oncogene family)
- SRGAP1 (SLIT-ROBO Rho GTPase activating protein 1)
- SRGAP3 (SLIT-ROBO Rho GTPase activating protein 3)
- SRGAP2 (SLIT-ROBO Rho GTPase activating protein 2)

Further genes annotated to more specific terms (47):
- A0A8V0XYB6
- A0A8V0XYT9
- A0A8V0ZCF9
- ADGRG1 (adhesion G protein-coupled receptor G1)
- ADIPOQ (adiponectin, C1Q and collagen domain containing)
- ADIPOR1 (adiponectin receptor 1)
- ANGPT2 (angiopoietin 2)
- ANGPT4 (angiopoietin 4)
- ATP2B4 (ATPase plasma membrane Ca2+ transporting 4)
- BCR (BCR activator of RhoGEF and GTPase)
- BMPR1A (bone morphogenetic protein receptor type 1A)
- C5 (complement component 5)
- CARD10 (caspase recruitment domain family member 10)
- CCN3 (cellular communication network factor 3)
- CORO1B (coronin 1B)
- DAB2IP (DAB2 interacting protein)
- DLL4 (delta like canonical Notch ligand 4)
- DNAJA4 (DnaJ heat shock protein family (Hsp40) member A4)
- DUSP1 (dual specificity phosphatase 1)
- DUSP10 (dual specificity phosphatase 10)
- HYAL2 (hyaluronidase 2)
- JUP (junction plakoglobin)
- KRIT1 (KRIT1, ankyrin repeat containing)
- LRCH1 (leucine rich repeats and calponin homology domain containing 1)
- MACIR (macrophage immunometabolism regulator)
- MEF2C (myocyte enhancer factor 2C)
- MEOX2 (mesenchyme homeobox 2)
- NEXMIF (neurite extension and migration factor)
- NOTCH1 (notch 1)
- PDCD10 (programmed cell death 10)
- PFN2 (profilin 2)
- PHLDB2 (pleckstrin homology like domain family B member 2)
- PLCB1 (phospholipase C beta 1)
- PTPN23 (protein tyrosine phosphatase, non-receptor type 23)
- PTPRG (protein tyrosine phosphatase, receptor type G)
- PTPRR (protein tyrosine phosphatase, receptor type R)
- RAC1 (ras-related C3 botulinum toxin substrate 1 (rho family, small GTP binding protein Rac1))
- RGCC (regulator of cell cycle)
- RIPOR2 (RHO family interacting cell polarization regulator 2)
- SPRED1 (sprouty related EVH1 domain containing 1)
- STAP1 (signal transducing adaptor family member 1)
- STC1 (stanniocalcin 1)
- TBXA2R (thromboxane A2 receptor)
- THBS1 (thrombospondin 1)
- TNFAIP6 (TNF alpha induced protein 6)
- TRIB1 (tribbles pseudokinase 1)
- VASH1 (vasohibin 1)

GO term: negative regulation of cell migration
Any process that stops, prevents, or reduces the frequency, rate or extent of cell migration.
Identifier: GO:0030336
Synonyms: down regulation of cell migration; down-regulation of cell migration; downregulation of cell migration
Parent terms: is a regulation of cell migration; is a negative regulation of cell motility
Regulates: negatively regulates cell migration
Child terms with annotated genes: negative regulation of leukocyte migration (11); negative regulation of endothelial cell migration (26); negative regulation of epithelial cell migration (8); negative regulation of fibroblast migration (4); negative regulation of smooth muscle cell migration (8); negative regulation of wound healing, spreading of epidermal cells (3); negative regulation of glial cell migration (1); negative regulation of neuron migration (2)
